# Sanfilippo syndrome type A ORPHA:79269

Organism: Homo sapiens
Source: Enrichr library Orphanet Augmented 2021
Set type: genes associated with a disease
Resource: http://www.orphadata.org/

Genes (101):
ABCC10, ABCD1, AMDHD2, AP5Z1, ARFGAP1, ARHGDIA, ARSA, ATG2A, ATP13A1, ATP6AP1, B4GALT7, BCL3, CHPF2, CLCN7, CORO1B, CRTC2, CSNK1D, CTSD, D2HGDH, EML3, FAAP100, FASTK, FHIP2B, GAA, GAK,
GALNS, GBA1, GGA1, GLMP, GRINA, GRN, HDAC10, HELZ2, HGS, HM13, HS1BP3, IDUA, LMF2, LRP10, LZTR1, MAN1B1, MAN2B1, MAN2B2, MAN2C1, MAP3K11, MCOLN1, MED15, MGAT1, MOGS, NAGLU,
NCSTN, NFKB2, NPEPL1, PCED1A, PCNX3, PGAP6, PI4KB, PLD2, PNPLA2, POFUT2, PXN, RABEP2, RABGGTA, RELA, RHOT2, RNPEPL1, SBNO2, SCAMP2, SCAMP4, SCYL1, SDF4, SGSH, SH3GL1P3, SIDT2, SLC12A9,
SLC26A11, SLC38A10, SLC39A13, SLC49A3, SLC67A1, SPNS1, STARD3, STX4, TAF1C, TBC1D10A, TBC1D17, TCIRG1, TEPSIN, TMEM115, TMEM150A, TMEM175, TMEM214, TMEM259, TMUB2, TOM1, TP53I13, VPS9D1, WDR81, YJU2B, ZSWIM8,
ZYX
